cel-miR-392
Caenorhabditis elegans, TargetScan Worm 6.2

Method: predicted from conserved seed matches in 3' UTRs; 8mer sites are usually the strongest, then 7mer-m8 and 7mer-A1

Predicted targets with a conserved site (87):
acbp-7, adss-1, adt-1, arrd-24, atf-6, atp-2, B0507.2, bed-3, bre-1, C44C10.9, C52D10.1, cdc-48.1, ced-7, clec-90, csnk-1, dbd-5, dmsr-2, dsh-2, egl-19, elf-1, emb-5, enpl-1, F22E12.1, F26F4.6, F42H10.3,
F45E12.6, fkh-7, fld-1, fln-2, flp-18, fmi-1, gck-1, glb-21, gld-2, gmap-2, gpb-1, hip-1, icd-1, inx-6, itm-2, K03B8.6, kin-29, lin-17, lron-9, ltd-1, mcm-3AP, mdt-26, mdt-28, miz-1, mnk-1,
mod-1, mrps-26, nas-4, nlp-99, par-1, pde-2, pde-4, rgl-1, sax-2, scpl-4, slc-36.2, slcf-1, sma-3, snf-1, srab-4, srap-1, sto-2, syg-2, symk-1, T03G11.9, T14G8.3, T28B11.1, tmd-2, tmed-10, tmem-184,
tsp-11, unc-132, unc-15, unc-89, vab-1, W02F12.2, wrt-10, Y43E12A.2, Y45G5AL.1, Y46H3D.8, Y57G11C.8, ZC449.5
